Organism: Saccharomyces cerevisiae S288C
Source: Alliance of Genome Resources disease annotations
Evidence codes: IEA electronic annotation

Associated genes (4):
- APL6 (AP-3 complex subunit beta): implicated via orthology, IEA based on AP3B1 (Hsa)
- CTS2 (putative chitinase): marker via orthology, IEA based on CHIT1 (Hsa)
- HMX1 (Hmx1p): marker via orthology, IEA based on HMOX1 (Hsa)
- TEL1 (DNA-binding protein kinase TEL1): implicated via orthology, IEA based on ATM (Hsa)

Further genes annotated to more specific terms (30):
- AAH1 (adenine deaminase)
- ARC35 (Arc35p)
- BDF1 (chromatin-binding protein BDF1)
- BDF2 (Bdf2p)
- CAR1 (arginase)
- COP1 (coatomer subunit alpha)
- CTA1 (catalase A)
- CTT1 (catalase T)
- DNM1 (dynamin-related GTPase DNM1)
- EST2 (telomerase reverse transcriptase)
- FOL2 (GTP cyclohydrolase I)
- FZO1 (mitofusin)
- HOG1 (mitogen-activated protein kinase HOG1)
- HSC82 (Hsp90 family chaperone HSC82)
- HSP60 (chaperone ATPase HSP60)
- HSP82 (Hsp90 family chaperone HSP82)
- LTE1 (mitotic regulator LTE1)
- NOP13 (Nop13p)
- NSR1 (Nsr1p)
- PKC1 (protein kinase C)
- RSP5 (NEDD4 family E3 ubiquitin-protein ligase)
- SCH9 (serine/threonine protein kinase SCH9)
- SET2 (histone methyltransferase SET2)
- SSA1 (Hsp70 family ATPase SSA1)
- SSA2 (Hsp70 family chaperone SSA2)
- SSA3 (Hsp70 family ATPase SSA3)
- SSA4 (Hsp70 family chaperone SSA4)
- TOP2 (DNA topoisomerase 2)
- TOR1 (phosphatidylinositol kinase-related protein kinase TOR1)
- TOR2 (phosphatidylinositol kinase-related protein kinase TOR2)

Disease: interstitial lung disease
A lung disease that is characterized by inflammation and altered lung interstitium compromising pulmonary function and often has symptom shortness of breath, dyspnea, and/or cough.
Identifier: DOID:3082
Synonyms: alveolitis; diffuse parenchymal lung diseases; ILD; interstitial lung diseases; interstitial pneumonia; interstitial pneumonias
Parent terms: is a connective tissue disease; is a lung disease
Child terms with annotated genes: autoimmune interstitial lung, joint, and kidney disease (1); pneumoconiosis (14); pulmonary sarcoidosis (3); idiopathic interstitial pneumonia (2); pulmonary fibrosis (21); Goodpasture syndrome (2)
